GO term: alkaline phosphatase activity
Species: Bos taurus
Database: Gene Ontology annotations
Description: Catalysis of the reaction: a phosphate monoester + H2O = an alcohol + phosphate, with an alkaline pH optimum.
Identifier: GO:0004035
Parent terms: is a phosphatase activity
Aspect: molecular function
Evidence codes: IBA biological aspect of ancestor; IDA direct assay; IEA electronic annotation; ISS sequence or structural similarity

Genes annotated directly (6):
- ALPI (alkaline phosphatase, intestinal): enables, IEA; ISS; IBA
- LOC100125266 (alkaline phosphatase-like): enables, IEA
- ALPL (alkaline phosphatase, biomineralization associated): enables, IDA PMID:2133555; IEA; IBA
- LOC516378 (intestinal alkaline phosphatase VII): enables, IEA; IBA
- LOC528262 (intestinal-type alkaline phosphatase): enables, IEA; IBA
- A0A3Q1MCB1: enables, IEA; IBA
